# ribose phosphate diphosphokinase activity

Organism: Bos taurus
Source: Gene Ontology annotations
Aspect: molecular function
Evidence codes: IBA biological aspect of ancestor; IEA electronic annotation; ISS sequence or structural similarity

Catalysis of the reaction: D-ribose 5-phosphate + ATP = 5-phospho-alpha-D-ribose 1-diphosphate + AMP + 2 H+.

Genes annotated directly (3):
- PRPS2 (phosphoribosyl pyrophosphate synthetase 2): enables, IEA; IBA
- PRPS1L1 (phosphoribosyl pyrophosphate synthetase 1 like 1): enables, IEA; IBA
- PRPS1 (phosphoribosyl pyrophosphate synthetase 1): enables, IEA; ISS; IBA

Identifier: GO:0004749
Synonyms: ribose-phosphate pyrophosphokinase activity
Parent terms: is a diphosphotransferase activity
